GOBP_NITROGEN_COMPOUND_TRANSPORT
Homo sapiens, MSigDB 2026.2.Hs, GO biological process

nitrogen compound transport

Exact source: GO:0071705

Members (723):
AACS, ABAT, ABCA1, ABCA12, ABCA13, ABCA2, ABCB1, ABCB6, ABCB7, ABCB9, ABCC1, ABCC11, ABCC2, ABCC4, ABCC5, ABCC6, ABCC8, ABCD1, ABCD4, ABCG2, ACE2, ACSL4, ACTB, ADCY10, ADCY5,
ADCY8, ADCYAP1, ADORA1, ADORA2A, ADORA3, ADRA2A, ADRA2B, ADRA2C, AGFG1, AIMP1, AKAP8L, ALB, ALDOA, ALKBH5, ALOX5, ALYREF, AMN, ANKH, AQP1, AQP10, AQP3, AQP6, AQP7, AQP7B, AQP8,
AQP9, ARC, ARL6IP1, ARL6IP5, ARRB1, ATP11A, ATP11B, ATP11C, ATP13A2, ATP13A3, ATP13A4, ATP13A5, ATP1A2, ATP8A1, ATP8A2, ATP8B1, ATXN2, AVP, AVPR1A, AZIN1, AZIN2, BAD, BAIAP3, BEST1, BLK,
BMAL1, BMP8A, BRSK2, BTK, C2CD2L, CA2, CACNA2D1, CACNG4, CALHM1, CALHM2, CALHM3, CALHM6, CAMK2G, CAMP, CAPN10, CARTPT, CASC3, CASR, CBLIF, CCL5, CCN3, CD320, CD38, CD47, CDC50A,
CDC50B, CDK16, CELA2A, CERT1, CETN2, CETN3, CGA, CHD7, CHGA, CHRNA3, CHRNA4, CHRNA6, CHRNB2, CHTOP, CKAP5, CLN3, CLOCK, CLTRN, CPLX1, CPLX3, CPSF6, CPT1A, CPTP, CR1, CRH,
CRHBP, CRHR1, CRHR2, CSF2, CTNS, CUBN, CXCL12, CYB5R4, DDX19A, DDX19B, DDX25, DDX39A, DDX39B, DHX9, DOC2B, DRD1, DRD2, DRD3, DRD4, DTNBP1, DYNLL1, ECRG4, EDN1, EDN3, EFNA5,
EIF4A3, EIF4E, EIPR1, ENSA, ENY2, EPG5, EPHA5, ERH, EXOC3L1, FAM3B, FAM3D, FCER1G, FFAR1, FFAR2, FFAR3, FFAR4, FGA, FGB, FGF20, FGG, FLVCR1, FLVCR2, FMR1, FOLR1, FOLR2,
FOLR3, FOXA2, FOXO1, FSHB, FSHR, FXR1, FXR2, FYTTD1, G6PC2, GABBR1, GAL, GCG, GCK, GDNF, GHRH, GHRHR, GHRL, GHSR, GIP, GIPC1, GIPR, GJA1, GLE1, GLTP, GLTPD2,
GLUD1, GNAO1, GNAS, GNAZ, GPER1, GPLD1, GPM6B, GPRC6A, GRK2, GRM2, GRM5, GRM7, GRP, HADH, HBA1, HBA2, HBB, HCN2, HFE, HHEX, HLA-DRB1, HNF1A, HNF1B, HNF4A, HNRNPA1,
HNRNPA2B1, HPX, HTR1A, HTR1B, HTR2A, HTR2C, IFNG, IL10, IL10RA, IL1B, IL6, IL6R, IL6ST, ILDR1, INHBB, INS, IRS1, IRS2, ISL1, ITGB1, ITGB3, ITSN1, IWS1, JAGN1, JAK2,
KCNA2, KCNA5, KCNB1, KCNJ11, KCNK1, KCNK16, KCNK2, KHDRBS1, KIF5C, KLF7, KMO, KPNB1, LEP, LILRB1, LLGL2, LMBRD1, LRP2, LRRC8A, LRRC8B, LRRC8C, LRRC8D, LRRC8E, LUZP4, LYN, MAFA,
MAGOH, MAGOHB, MAPK15, MCM3AP, MCU, MFSD1, MFSD12, MGST1, MIDN, MLXIPL, MRGPRE, MRPL18, MTNR1B, MTTP, MYRIP, NADK, NCBP1, NCBP2, NCBP2L, NCBP3, NEAT1, NEUROD1, NHERF1, NKX6-1, NLGN2,
NMU, NNAT, NOS1, NOS2, NPAP1, NPFF, NPY5R, NR0B2, NR1D1, NR1H4, NRDE2, NSUN2, NTSR1, NUP107, NUP133, NUP153, NUP155, NUP160, NUP188, NUP214, NUP62, NUP85, NUP88, NUP93, NUP98,
NXF1, NXF2, NXF2B, NXF3, NXF5, NXT1, NXT2, OAZ1, OAZ2, OAZ3, OPRK1, OSBP, OXCT1, OXT, P2RY1, PABPN1, PANX1, PARK7, PASK, PAX8, PCID2, PCK2, PDE8B, PDX1, PDZK1,
PEG10, PER2, PGRMC2, PHAX, PICK1, PIM3, PLA2G3, PLA2G6, PLEKHA8, PLEKHA8P1, PLTP, PNOC, PNPT1, POLDIP3, POM121, POM121B, POM121C, POM121L2, PPARD, PPP3CB, PRAF2, PRKACA, PRKACB, PRKACG, PRKCA,
PRKD1, PRKN, PSAP, PSMD9, PTPRN, PTPRN2, QKI, RAB11B, RAB11FIP2, RAB11FIP5, RAB1A, RAB3A, RAB3B, RAB3GAP1, RAB8B, RAC1, RAE1, RALBP1, RAN, RAPGEF3, RAPGEF4, RASL10B, RBFOX1, RBM15B, RBM33,
RBM8A, RBP4, REST, RFTN1, RFX3, RFX6, RGS2, RGS4, RHAG, RHBG, RHCE, RHCG, RHD, RIMS2, RPH3AL, RSC1A1, RTBDN, RTRAF, SARNP, SCARB2, SCT, SEC14L1, SELENOT, SEM1, SETD2,
SFXN1, SFXN2, SFXN3, SGPP1, SHOC2, SIDT1, SIDT2, SIRT3, SIRT4, SIRT6, SLBP, SLC11A1, SLC12A1, SLC12A2, SLC12A5, SLC13A3, SLC14A1, SLC14A2, SLC15A1, SLC15A2, SLC15A3, SLC15A4, SLC16A1, SLC16A10, SLC16A12,
SLC16A6, SLC16A9, SLC17A1, SLC17A2, SLC17A3, SLC17A4, SLC17A6, SLC17A7, SLC17A8, SLC17A9, SLC18A1, SLC18A2, SLC18A3, SLC18B1, SLC19A1, SLC19A2, SLC19A3, SLC1A1, SLC1A2, SLC1A3, SLC1A4, SLC1A5, SLC1A6, SLC1A7, SLC22A1,
SLC22A12, SLC22A13, SLC22A14, SLC22A15, SLC22A16, SLC22A2, SLC22A3, SLC22A4, SLC22A5, SLC23A1, SLC23A3, SLC25A12, SLC25A13, SLC25A15, SLC25A16, SLC25A17, SLC25A18, SLC25A19, SLC25A2, SLC25A20, SLC25A22, SLC25A23, SLC25A24, SLC25A25, SLC25A26,
SLC25A29, SLC25A31, SLC25A32, SLC25A33, SLC25A36, SLC25A38, SLC25A39, SLC25A4, SLC25A40, SLC25A41, SLC25A42, SLC25A43, SLC25A44, SLC25A45, SLC25A47, SLC25A48, SLC25A5, SLC25A51, SLC25A52, SLC25A53, SLC25A6, SLC26A6, SLC26A7, SLC27A1, SLC28A1,
SLC28A2, SLC28A3, SLC29A1, SLC29A2, SLC29A3, SLC29A4, SLC2A2, SLC2A9, SLC30A8, SLC32A1, SLC33A1, SLC35A1, SLC35A2, SLC35A3, SLC35A4, SLC35A5, SLC35B1, SLC35B2, SLC35B3, SLC35B4, SLC35C1, SLC35D1, SLC35D2, SLC35D3, SLC35D4,
SLC35E3, SLC35F2, SLC35F3, SLC35F4, SLC35F5, SLC35G3, SLC35G4, SLC35H1, SLC36A1, SLC36A2, SLC36A3, SLC36A4, SLC38A1, SLC38A10, SLC38A11, SLC38A2, SLC38A3, SLC38A4, SLC38A5, SLC38A6, SLC38A7, SLC38A8, SLC38A9, SLC3A1, SLC3A2,
SLC43A1, SLC43A2, SLC43A3, SLC44A1, SLC44A2, SLC44A3, SLC44A4, SLC44A5, SLC45A4, SLC46A1, SLC46A2, SLC47A1, SLC47A2, SLC48A1, SLC49A4, SLC52A1, SLC52A2, SLC52A3, SLC5A6, SLC5A7, SLC5A8, SLC66A1, SLC66A1LP, SLC67A1, SLC6A1,
SLC6A11, SLC6A12, SLC6A13, SLC6A14, SLC6A15, SLC6A17, SLC6A19, SLC6A2, SLC6A20, SLC6A3, SLC6A4, SLC6A5, SLC6A6, SLC6A7, SLC6A8, SLC6A9, SLC7A1, SLC7A10, SLC7A11, SLC7A13, SLC7A14, SLC7A2, SLC7A3, SLC7A4, SLC7A5,
SLC7A5P1, SLC7A5P2, SLC7A6, SLC7A7, SLC7A8, SLC7A9, SLC8B1, SLC9A4, SLC9B2, SLCO3A1, SLCO5A1, SMG1, SMG5, SMG6, SMG7, SNAP23, SNAP25, SNAPIN, SNCA, SNUPN, SNX19, SNX4, SOX4, SRI, SRRM3,
SRSF3, SSB, SSTR5, STX1A, STX4, STXBP1, STXBP4, SYBU, SYK, SYT1, SYT11, SYT4, SYT7, TACR2, TAF7, TARDBP, TCF7L2, TCN1, TCN2, TFAP2B, TFR2, TGFBR2, THOC1, THOC2, THOC3,
THOC5, THOC6, THOC7, TM7SF3, TMEM237, TMEM44, TNF, TNFSF11, TOMM20, TOMM20L, TOR1A, TOR2A, TPR, TRPA1, TRPM4, TRPM5, TSPO2, TST, TTYH1, TTYH2, TTYH3, TUNAR, UCN, UCN3, UCP2,
UPF1, UPF2, UPK3A, UQCC2, VAMP7, VAMP8, VAPA, VDAC3, VIP, VPS54, WNK1, XPO1, XPO5, XPOT, YBX1, YTHDC1, ZBED6, ZC3H11A, ZC3H11B, ZC3H11C, ZC3H11D, ZFP36, ZFP36L1
